TAL1 (TAL bHLH transcription factor 1, erythroid differentiation factor) (part 5 of 10)
Homo sapiens, GTRD 20.06

Method: at least one ChIP-seq meta-cluster of the factor in the promoter, -1000 to +100 bp from the transcription start site

Bound genes, continued:
SSH1, ENSG00000256615, RNY1P6, PDIK1L, DTNA-AS1, TGM2, SRSF2, SMIM29-AS1, SMPD2, CHST13, KRT8, ENSG00000260000, PDGFRL, CDK16, LOC105373643, ENSG00000272277, ST8SIA4, FAM169A, ENSG00000246448, TBCK, ENSG00000277718, ENSG00000258754, LOC105379051, AC105924.1, MTCO2P20,
DCHS2, AC022395.1, SLC22A23, PABPN1, INTS7, HSD17B8, ENTPD7, PEDS1, AL596094.1, RPL30, MT-TT, LOC124904613, TRBJ2-2, USF2, MIR1299, TSPAN33, LOC124904362, KLRG2, SLC28A2-AS1, AC079298.2, HDAC6, PIP4K2A, AL021408.1, UPK3A, MIR3621,
VPS13A, ENSG00000244153, CMC2, AC022916.1, LINC00543, TMEM150B, HSD11B1, PHF5A, AL034428.1, LINC00426, ABHD17A, MT1G, AFMID, TRAC, MICAL2, MIR6746, LINC02798, MRPS21, DAPK3, AC022201.2, ENSG00000204422, UXT-AS1, SNORA13, CFAP96, TMEM231,
PAQR4, RABAC1, DPYSL3, EFCAB10, AL390774.2, ENSG00000271849, SERHL2, AC096920.1, ENSG00000220734, MIR4447, MOSPD2, ENSG00000249673, LINC00507, AP001107.2, CHL1, ENSG00000213711, AC087623.1, RBM5-AS1, P3H4, LYRM7, GTF2E2, P4HA1, PSMB3, AC021713.1, GUK1,
CRTC3, SEC22B, HPS3, PADI6, MED23, NAT9, SLC7A6OS, YPEL2, ENSG00000235181, LOC105373888, ZNF778-DT, AC005614.1, AL020997.2, AL512785.1, ZNF888, SNAI3-AS1, AP003064.2, IL5, TRIM27, AC133552.5, H2ACP1, ENSG00000223485, FCRLA, YTHDC2, TWIST2,
ENSG00000243295, CCNT2, TMIGD3, TSLP, LINC03052, SNORD50B, LRRC46, ENSG00000274430, IFI6, TPM4, SLC35E1, FHOD1, KPNA3, TTC21B, NLGN4Y, S100A14, AMH, AGA, MEF2C-AS2, LARS1, TBC1D13, TMBIM1, ACTG1P24, ENSG00000283064, HS3ST1,
CSMD1, AFP, CEP250, NPM3, SLC5A2, IL1B, TPST1, FBXL15, ENSG00000276087, YAE1, GJD4, ENSG00000281613, LRWD1, ENSG00000261002, ENSG00000249650, LZTS1, FBXL12, AL449266.1, CCDC13, ARHGEF26-AS1, CD81, SGMS1, LINC02579, PLAG1, ZNF541,
IFITM1, PYY, ABHD17B, KCNC2, ENSG00000250535, KANK1-AS1, WDFY3-AS1, AC103876.1, ZNF786, ENSG00000232908, TRGV7, U2SURP-AS1, CDCP2, NDEL1, SVOP, SARM1, ENSG00000260643, ENSG00000252787, ZNF571, ENSG00000273167, Z97205.2, ZNF852, TRBV10-1, VPS41, ENSG00000232743,
ECD, ENSG00000277112, ARID5B, SUZ12, LOC646012, AC127522.1, TASL, CELF1, CYP2C8, ENSG00000278020, ALS2, SNIP1, POLR2H, PSMB6, PCGF6, PRXL2B, AL118522.1, H2AZ1, SLU7, RNPEP, RPS26P19, ABCC5-AS1, AC009120.5, SCARNA20, ENSG00000271456,
CC2D2A, WNT8A, RAB44, ENSG00000271275, FALEC, B4GALT1, STPG2, CHMP4A, ENSG00000256810, THSD7A, VILL, ENSG00000255872, RALBP1, RPL34P18, ENSG00000282834, KCNQ1OT1, EOLA2, AL031600.3, DNAJA4, LOC105375826, CYP2R1, CTLA4, PAK2, KIF12, SLC17A2,
MORC3, DDX49, ENSG00000263050, DDX55, ENSG00000230185, FOSB, ENSG00000238059, AC040914.1, TRIM29, ENSG00000224467, ENSG00000235522, CACTIN, RPL7P24, LRRC9, BAIAP2L2, CAMK2G, DELE1, RN7SL499P, BCL2L12, RCN2, GRAMD2B, PLEKHS1, RPL7P25, ENSG00000259132, RNF175,
PPP1R14C, TGFB2, METAP1, BPIFA2, PPARGC1B, ENSG00000280987, LDLRAD4, AC106872.9, RPS16P8, RNU4-60P, ENSG00000267582, ADAM10, ZBTB11, PARP6, SEC63P2, CYB5A, LCE3A, ENSG00000267858, RPL7AP39, AC027644.3, AC011731.1, AL359232.1, MYBL1, NUDT14, ENSG00000283142,
TRA2A, LINC02590, AC099508.2, LAX1, ENSG00000231100, ZNF518B, C4orf33, LINC00640, GID8, YJU2, RFX7, ENSG00000266906, RNF183, A1BG-AS1, SIDT1, RNU6ATAC4P, CACNG4, RFPL4B, CCDC91, WWP2, RPS6P14, AC004837.3, LYRM9, EEIG2, FAM43B,
MANEA-DT, BPTF, ENSG00000233695, SMAD4, RPS13P8, CDK12, GBE1, AC044802.2, TRPM2, ENSG00000204055, VPS51, DNAJA2, UBXN10-AS1, RNA5SP103, ENSG00000278643, LOC100631243, CCDC6, AC015712.1, LINS1, KCTD7, HNRNPA1P6, BICD1-AS1, ENSG00000229886, VIRMA-DT, ZNF579,
AL355537.1, ATP11AUN, ZNF653, CYP2C18, SPAG17, ENSG00000214369, LOC101927708, C17orf113, FBXO15, CD19, ENSG00000261776, LOC105370024, ENSG00000279174, SULF2, ZNF433-AS1, IFT172, ENSG00000267530, RNF145, TMEM200A, PYCR2, TRBV24-1, RAB30-DT, ENSG00000237685, ENSG00000250106, OLFM1,
AL121583.1, TMEM72-AS1, PGM2L1, TPRKB, JMJD7, NOX5, SHROOM3, WDR49, RAMAC, ENSG00000213362, AK4, GIMAP6, CERS3, ENSG00000203706, RGL2, LY6G6D, CTNNB1, DTD2, ENSG00000175741, PIEZO1, ANTXR1, ZNF574, OSBPL10-AS1, SLC1A7, WSCD2,
CPT1A, CHRNE, CAPN10-DT, AC092941.2, ENSG00000262294, ZSCAN26, SPNS1, ENSG00000228702, SMCO4, RAP2A, PIPOX, ENSG00000276229, AL161793.1, HEIH, FER1L4, TSPAN18, ZNF691, MISP, ENSG00000257135, INKA2-AS1, AC026471.1, BX284668.6, KLK8, CLEC2L, HMGA2,
SYNGR1, ENSG00000251296, PTGS1, SEC14L5, CCNB1IP1, AL356441.1, FBXO7, ACAP1, AC008761.1, KLHDC9, HACL1, ENSG00000249069, TOX4, DNAAF19, RPL7AP42, QPRT, CEP135, TGIF1, RPL7P60, U2AF2, EBF4, FCHO1, ENSG00000242444, ENSG00000259059, ZDHHC12,
NME6, AC079414.3, FCGRT, AL022315.1, RBMX, AC069234.5, RETN, MRPL53, PRMT2IP, ENSG00000255035, TPBG, CTTN, ENSG00000279344, LTA4H, TRAV8-3, AGAP1, ULK2, AC119403.1, CHRNA6, AC025822.2, MYH9, SORBS2-AS2, RPS26P21, CILK1, ARC,
LOC124903523, ENSG00000248884, ADISSP, CCDC59, CALD1, AP001625.2, YTHDF1, DSE, DNAJB13, HBM, AC009134.1, MPPED2, PHRF1, ENSG00000220748, LINC01682, TMEM50B, MSI2, ATXN2-AS, RSRP1, HFE, TAF4, LINC00240, ENSG00000257129, IQUB, SLC27A2,
AC026471.3, ZNF318, PAQR5-DT, STK16, PWWP2B, CD33, UBTD2, FZR1, ENSG00000219784, FOLR2, PDCD6IPP2, TSLIG1, RPL26P13, AC005740.4, CACNG8, ADAMTSL2, MAP3K9, NAAA, PDE2A-AS1, AGER, ENSG00000271025, DPH6-DT, MTARC2, FES, SAP130,
OR5H6, ENSG00000254002, GASK1B, NMT2, NT5DC2, SDAD1P1, ACBD3, RN7SL635P, SPRY2, GPRIN1, NAXE, TOM1, SREBF1, NPL, ENSG00000256925, SH3GLB1, RNF214, AC104389.5, SMAP2, ZNF75A, ENSG00000177173, LNC-LBCS, IDS, ENSG00000272980, PXT1,
NRDE2, QRSL1, AC022915.3, SLC35G5, DOT1L, ENSG00000250622, AC010737.1, CLOCK, RNU4-9P, TMEM277P, NSFL1C, SHE, ENSG00000225259, EDN1, CLPP, SNORD2, DUSP28, DHRS11, ENSG00000213443, ENSG00000232546, IL4, MIR3913-1, OPRL1, AC064801.1, AC026202.3,
LOC100131425, PDK4, ENSG00000251458, ENSG00000236894, ENSG00000242097, KCNAB3, ENSG00000279988, AGRN, AL445190.1, KCNS2, ZNF84, ENSG00000225640, KCNMA1-AS1, CEP41, SMARCC2, PODXL, COMMD10, PAPLN, MMADHC-DT, AL360182.2, NOSIP, ENSG00000215838, PDE4D-AS1, EHBP1L1, FBXL7,
SZT2, AL450263.1, ENSG00000245059, ZBTB7B, ADCY4, GPHRB, COA7, SH3YL1, ENSG00000245261, DUSP16, PTPN18, AC092675.2, TRIM21, AC242426.2, LOC101928796, TUBA8, TMEM150A, KRT73, AC091096.1, ALCAM, AC090181.2, RPL23AP82, KCTD5, STIL, AC112198.3,
ZNHIT1, ZC4H2, ABCB6, TUBG1, PIK3AP1, ENSG00000279311, SLC39A14, TG, MIR4656, ENSG00000254518, ENSG00000269236, RANGRF, RCOR3, ENSG00000262772, LARP4B-DT, SYTL1, MORN1, POLR2F, ARF5, NUDCD3, LOC124902062, LINC00958, SP110, RPL19P14, LSM12,
AC080078.1, IQCF3, SQSTM1, ENSG00000270394, WNT7A, OR4R3P, CYP4F3, IER2, LOC105370777, FBRS, TMEM11-DT, AC103739.1, LOC100507384, ENSG00000238220, N4BP2L2-IT2, AC011131.1, AL136115.2, ZNF767P, MDK, SIVA1, DDX28, SPATA7, PFN4, HEATR5B, CRYBB2P1,
STT3A, AC027541.1, LINC01585, LEPROT, ATP6V0A4, NXPE3, OAZ1, PSMG3-AS1, ANKS4B, DLG5, PTPN4, PLEKHG5, TRAJ20, PARP1, MZF1, GYS2, LRRC71, GDPD1, POLR2C, ING3, ERO1A, SPICE1, BACH2, SPCS1, HAPLN4,
ANKRD17-DT, SCAMP5, RAC1, AP000769.2, DYNLT3, RNY4P7, ENSG00000258401, LGALS9, IMMP1LP3, GOLGA7B, AL139123.1, AC023813.1, RNU6ATAC32P, HDHD2, ENSG00000226565, ARID3A, FAM91A1, TOB1-AS1, HSPA2, DDX31, PLEKHA4, RPS3AP25, TOR4A, ENSG00000249421, MIR3681HG,
SEM1, ST7L, ENSG00000280285, STARD6, ENSG00000279283, S100G, MIR6761, WNT9A, ME1, AL137141.1, ENSG00000231747, CALR3, PPIAP51, MRPL50, LINC00237, TBC1D25, GMPPA, NINJ2, CD164L2, NINJ1, TSC22D2, PABPC1L, C2orf69, TRAF3IP2, MFF-DT,
AC073525.1, ENSG00000259675, HBD, CLEC5A, LINC01278, DAXX, ENSG00000260908, LOC105371956, CDKN2C, BBC3, NMNAT3, AC027307.1, TRIM39, MIR4471, RNF103-CHMP3, LINC01159, LINC01503, ENSG00000184220, AC040977.1, METTL2A, ENSG00000237398, ENSG00000261092, NLRP2, AL121759.2, MSH4,
MBLAC2, FNBP1, ENSG00000244668, GNAT1, LINC01124, ENSG00000280122, AL357314.1, CCDC22, LINC01582, ENSG00000279212, SEMA6B, ENSG00000259337, RND3, ENSG00000180867, ENSG00000142539, ZMYM5, ENSG00000225063, MIR583HG, HSF4, SMYD5, ZNF185, VHL, FCHSD2, USP30, FER1L6-AS1,
CATSPER1, LINC01964, LRRC24, ENSG00000226644, RNU6-615P, ENSG00000257052, RASGEF1C, LOX, ACTR1A, ACBD4, TSNAX, ALPK2, TRIM58, KALRN, AC074286.1, HAUS4, AC090802.1, RBM18, ZNF221, NXPE2, CCDC18, RNF185, MERTK, NSF, RNY4P14,
ENSG00000227491, AL691482.3, ZDHHC5, AC091979.1, LINC01635, CNTNAP1, HSPH1, RBAK-RBAKDN, SNORD46, SNORA22, ENSG00000226912, AC009831.3, PGBD2, LHX3, RN7SL633P, USF3, NALT1, OXA1L-DT, ATF6, ACVR2A, RNU6-1257P, H2AC4, MAP4K5, LARP1B, NRDC,
FAM186B, SLC25A30, AC024559.1, URM1, HESX1, FASTKD2, ZNF280A, TFCP2L1, ATP6AP2, JPX, SPATA3-AS1, PANK1, AC092944.1, COL1A1, ZNF724, SPATS2L, ENSG00000259545, KRTAP21-4P, RNU7-18P, IRX4-DT, PRRC2B, RN7SKP110, CCDC9B, ASPSCR1, CLEC11A,
ENSG00000271576, LINC01787, MBD6, WDR13, CBX7, MTCO3P16, COL26A1, AC138811.1, AL451069.2, KCNK12, ENSG00000230328, ENSG00000181511, ADAM17, PFKM, UBAP1L, AC026787.1, MIR6728, PAK1IP1, NETO1, ENSG00000272714, C8orf88, STIM1-AS1, ENSG00000270419, ZFYVE27, RPL28,
RSPO2, NTF4, HAX1, CCDC70, KCTD15, SOCS6, PEBP4, NTRK2, FYCO1, RAD51-AS1, EIF3F, TOMM5, RNVU1-2A, DHX38, CDH5, ENSG00000260186, CD69, AEN, AL158211.2, DNAJB14, ZBTB24, BRD1, PSMD7, CRABP1, ZNF141,
ENSG00000272896, ENSG00000260706, CDKAL1, ENSG00000235151, FBXL16, ENSG00000226856, ENSG00000230866, ENSG00000253778, CGREF1, AGR3, PFDN6, TTC9-DT, SNHG19, TRMT1L, ZBTB33, ZDHHC7, USP11, ENSG00000245552, RELCH, SPECC1L, PCNT, AL022310.1, SLC25A5-AS1, PIGK, AC129492.2,
CDKL4, MIR7-3HG, ATP13A1, GTF2I, AC136475.8, PFDN1P2, FBLN2, HRK, SLF2, VIL1, AL139288.1, SLC25A40, TRPC6P3, FAM184B, POLRMT, CMAS, PTOV1P1, GUSBP5, SLC22A10, NXT1, POT1, EWSAT1, AC006511.4, HPS6, C1RL,
TRIM35, VRK3, PRDX4, SLC35A3, RPS4XP12, LMAN2, NRM, ARMC10, ENSG00000254888, CAMKK2, SPATA2L, ENSG00000278621, AC110769.1, DGCR6L, ARFGAP2, TMBIM4, ENSG00000184012, IGHM, AC117386.1, LTBP4, LHCGR, GSN-AS1, MRPS31, FARS2, DIAPH1-AS1,
NGLY1, ATG14, AC105935.1, GNGT2, APPL1, OVCA2, CLINT1, RAD23A, TUBB8P6, ST8SIA6, DPH3, VPS13B-DT, MGRN1, CHML, S100A11, DKKL1, CNPY4, OSBPL7, U2AF1L4, SYT5, EOLA1, NEFHP1, CREBRF, LRRC70, VNN3P,
CILP2, AC005696.1, CST9LP2, KIF3A, LHX6, FDX2, LOC124904542, SNORD35A, DPYS, SELENOP, NDUFB8, HAVCR2, ATAD3A, VPS51P11, ENSG00000266036, LINC02747, CCER1, UPF3B, WNT3, CC2D2B, AC021146.12, S100A6, EFCAB14, PRSS54, PKP3,
AL136307.1, HBA1, MB21D2, ENSG00000229015, EIF4A2P5, ELL2, ENSG00000280852, DLK2, SMG7, RNU7-20P, ADIPOR2, ACBD5, ARPC4-TTLL3, JAG2, LINC00941, ENSG00000249353, RAB20, AL358781.1, ENSG00000281881, ITGA1, PXMP2, ARPC1A, PPP1R9A, ZNF660, TWSG1,
ZSCAN23, RPS2P8, ENSG00000236944, NELFCD, PRR5L, MTATP6P3, AC010776.3, MCHR1, ACSS3, SCAT2, SETD3, BTD, TTYH1, CRIP2, CIAO3, BSG, ENSG00000214110, PDLIM1, DGKB, NSG1, PPL, ENSG00000242770, FOXO3, SOWAHD, MEMO1,
ZNF236-DT, LOC101927344, ENSG00000229992, TNFRSF4, ENSG00000144785, MIF, BBS2, KCTD18, TMEM69, RPRML, CCL28, AC096649.1, CDS2, NBPF19, LOC105377489, AC008280.3, ENSG00000269800, AC006538.3, ENSG00000218073, SLC25A42, NDUFB4, CXorf58, LINC00620, ZNF230-DT, APC,
RNA5SP241, AC009145.3, ZNF682, MRPL46, RASSF3, STMP1, SCMH1, ASIC1, POM121L2, IDI2-AS1, KRTAP5-8, IPO5, LINC02875, DIAPH3, RNU6-1146P, HARBI1, ENSG00000274934, UFC1, SESN3, TMOD3, AL353747.2, AGPS, AP005899.1, SURF4, CIMAP1B,
ENSG00000235319, ELMOD3, APMAP, BLNK, PRXL2C, LDB3, ZMAT1, CENPL, KCTD9, UNC5B, DRC11, EZR-AS1, MRPL12, NPIPB2, ENSG00000231123, PDE6G, KRTAP9-6, FFAR3, ZBTB43, FAM21EP, VPS35, RUFY4, ENSG00000267287, DFFB, MT-TV,
SNORA58B, TMTC3, DMBT1, IL18BP, LINC00351, INA, NFE2L1-DT, RBM3, ENSG00000280186, RDM1, SNORD49A, RNA5SP201, ATOSA, RBBP8, FBXO3, NBEA, PSAT1, TMEM109, HJURP, AL160408.3, SH2D3A, DCUN1D3, AC142472.1, AC110769.2, KCTD14,
GREM1, SEMG1, LIMS2, PUS7L, TENT4A, GDPGP1, MORN3, RTKN2, CST7, RN7SK, PSMA6, EIF3L, ENSG00000236099, MS4A5, SPEN-AS1, POP4, FAM227B, MIR4520-2, EXOSC8P1, PHAX, CBX3P2, MRPL44, SPMIP10, ENTREP3, MIR3187,
PRNP, ENSG00000266013, SMURF2, MCMDC2, PRKCE, AL391704.2, ELL3, TAOK2, SNAP23, N4BP1, NF1, ENSG00000218502, UBR3, PLCG1, ENSG00000169084, LY86, CCL7, ENSG00000273179, ENSG00000254244, ABHD14A-ACY1, ENSG00000239523, CFAP100-DT, MSTO1, PTPRG-AS1, MIEN1,
ENSG00000279918, OR4A12P, RAD21, TNKS, CRACD, RPL3P8, GGNBP2, NXPH1, RP9P, TSPYL5, LIN28B-AS1, DNAJC6, RNF212, ENSG00000269749, SNORD65, GPBP1L1, ENSG00000280440, SLC2A9, RPL32P23, THOC5, ENSG00000259738, LOC101927259, DYNC1LI2, EOLA1-DT, FIGNL1,
PEX13, CHMP2B, LOC100422399, ZNF165, SIRPA, GPR17, OTULINL, AC012150.1, ENSG00000274055, MGA, RPS26P9, ENSG00000251003, PLOD1, AC100830.2, ENSG00000258620, ASS1, OTOP2, BCAR3, AC022034.4, AQP1, ENSG00000181101, NKG7, AC024651.2, CCND2, ENSG00000251715,
ENSG00000272192, REEP1, ENSG00000250523, HSD52, ENSG00000240875, ENSG00000268804, ZNF687-AS1, TM2D2, ENSG00000227728, LINC02192, FUBP3, PI4K2A, MIR1265, AC008957.3, CMPK2, MCM3AP, RN7SKP287, ENSG00000232354, USP44, ASCC1, MYCBP2-AS1, VCPIP1, UBR1, ZNF629, ENSG00000274949,
CCDC61, FKBP3, AC026471.4, MTCO1P6, HIP1, ZSCAN29, AL117379.1, TRIQK, GTF2IP4, TKFC, ENSG00000249927, GPR137C, ZSCAN12, ZC3HC1, Z93930.2, MAP7D3, ORC3, ATL3, ZNF804A, SHISAL2B, LAIR1, FAM86B1, PPP3CA, AC022392.1, LDAH,
MRPL42P6, LINC00667, WDFY1, HILPDA, ENSG00000236777, TRPC3, HMGN1, HMGN1P8, ENSG00000258153, CYP4V2, IGHV1OR21-1, RMDN3, MIR6799, AC048341.2, CCDC198, ENSG00000249452, ATP5MJ, ENSG00000235790, DBP, SUFU, ZAR1, FBXO34, ESPL1, RNU2-52P, HAUS8,
AC018521.4, NUDT8, HIVEP2, NUF2, TCIRG1, AL355773.1, AC015795.1, ZKSCAN4, OAF, PTRHD1, AC093512.1, RNF10, VPS18, LINC02266, VEZT, ZYG11B, AC104187.1, ENSG00000274605, EXTL3-AS1, RHBDF2, CFAP61, PDHB, RAP2C-AS1, ENSG00000223436, ENSG00000242507,
SAP25, UNC80, ZNF668, CGB7, VPS33A, TENM4, PRDX5, HSF2BP, SOCS3, DIP2A-IT1, PRKCB, LINC02731, LINC02130, AC113143.1, AC026523.1, RARRES1, APOLTP, MARCKS, OSBPL8, ENSG00000166272, AC009511.1, MELTF-AS1, HNRNPF, LINC00629, HIC1,
CAST, BBLN, LOC124907880, AC022509.3, FAM171B, ENSG00000281938, TAF1C, MIR323A, COL21A1, CARD8, SLC26A10P, LOC101927839, GSN, MSH5-SAPCD1, ENSG00000279296, ARL13B, WNT1, ENSG00000234336, AVL9, XPO7, CYB5R1, MYH9-DT, LBX2-AS1, ADCY7, SFMBT1,
NDUFS7, TMBIM6, ANKRD34C-AS1, ENSG00000230695, ANKRD50, ENSG00000267691, LINC00513, TLCD3B, RGS2, ACY1, DACT3, AC092117.1, PCCA, AL390294.1, NDUFB5, SOX14, ENSG00000261723, ZNF875, AC012574.1, KMO, EPCIP-AS1, TRPV4, ENSG00000233367, RNU6-119P, ENSG00000225675,
BDKRB2, HOATZ, WNK4, TTC1, GGTA1, GPRC5D-AS1, USP41P, KPNA6, ENSG00000243494, TRIM2, SPAG5, ENSG00000258941, DCT, LOC389602, AL023881.1, ENSG00000253180, RNA5SP79, PARN, P4HTM, AC006504.7, DNM1L, AC012464.2, CHAC2, AC068987.2, EHMT2-AS1,
LINC01679, PNPO, LINC02987, SETD4, NAA25, ITPKB, ENSG00000275011, RPS6KB1, COX18, ZNF35, GTF3C5, ENSG00000254314, EYA1, ENSG00000258569, AKR1B15, AC004637.1, ENSG00000268723, ZFP41, CNR2, LOC100422549, H2BC13, SEZ6, NUP37, SFXN5, ENSG00000258998,
ETNK1, HFM1, MRPL32, MANBA, ENSG00000270604, ENSG00000226803, RNF139, AL133243.3, HGSNAT, GKN2, FBXL4, NDFIP2, ENSG00000256851, ENSG00000169075, TMEM167B-DT, SOD3, PCSK6-AS1, ARF4, AC068580.1, ENSG00000256206, SNORA26, LAD1, RAB26, EFTUD2, TCEANC,
MTND5P16, ITGAD, ENSG00000220139, DUS1L, ENSG00000250362, TNFRSF10B, CRISPLD2, KIAA1755, SACS, LOC105369306, DDX47, LOC101928924, LINC01767, AL136301.1, ABTB3, SLC7A2, ARHGAP9, FGFBP2, CAMK2B, CDAN1, ENSG00000283627, MINK1, CMTM5, SLC9D1, GGA2,
TMEM53, ENSG00000258411, SPINK2, SART3, ENSG00000254854, RAD51AP2, LILRP2, AC104417.2, DUSP8, HCCAT5, ENSG00000236274, ZNF44, AGO3, STK33, LINC02624, SNRPG, LOC105374647, AL080317.1, DRC2, RN7SL246P, STYXL1, ENSG00000230668, RERG, ENSG00000249740, AL365356.1,
LETM2, FIGN, PIP4K2C, KRT1, TUT7, CDK7, ZC3H6, CD46, ZNF467, ATP5PF, PRKCI, COL25A1-DT, RNF32-DT, AC004852.2, YWHAE, CRYGN, LACTB2-AS1, ERAL1, ZNF776, LINC01852, MEF2C-AS1, RPL39L, KHNYN, NCBP2, AC104002.3,
ENSG00000145391, ENSG00000273621, LINC00661, SLC39A7, VSTM2B, ENSG00000228036, MAGIX, ARL8A, GPR171, RNA5SP101, AL161891.1, MSANTD4, TMPRSS4, ENSG00000267157, SEC61G, ENSG00000279739, ZNF607, LOC105370047, ATP12A, ENSG00000237797, SLC66A1LP, KIAA1328P1, ENSG00000259054, RPP30, C1QTNF4,
CRABP2, HLTF-AS1, ENSG00000269547, DUSP12, LINC02101, PPP2R3C, AC005332.1, LINC02762, NFATC3, LPP, SOD1, ENSG00000254974, AC135050.3, AC069185.1, AL357558.1, LINC01962, SEC14L2, MIR550B2, HAUS3, KCNB1, GALK2, MECP2, HNRNPH1P1, ENSG00000242953, NOMO1,
ISM1, ENSG00000261595, MRPL17, RAD51C, TFF1, TTC28-AS1, STARD10, ESRRA, MIR181B2, ENSG00000228445, LOC124904701, RNU6-503P, CYP4F12, TERB1, ENSG00000232486, AC005096.1, AC073655.2, GEMIN4, FUT8, ETAA1, CDS1, ENSG00000278077, TPCN1, CTSS, TTC34,
ACTL11P, ENSG00000231346, SLC9A5, GAK, ENSG00000265853, ENSG00000255977, EEPD1, RFC3, ENSG00000275689, SULT1C4, CT69, MTRES1, RPS25P3, PYM1, ANKRD40, H2BC7, ENSG00000271855, RPL34P27, LRRC49, FZD10, HPD, DNAJA3, RNU7-11P, LYSMD1, RFT1,
ENSG00000257912, WRN, PPFIBP2, SAP18, ENSG00000280351, ANO2, AC005086.2, CCAR2, RN7SL813P, POU6F1, SIRAL1, LRGUK, ENSG00000280178, ENSG00000280607, NOP53, AAK1, USP27X-DT, AKR1E2, GCN1, TRA2B, DISP3, RN7SL557P, TTC23L, ENSG00000273088, PDE3A,
PDE4DIPP6, BDH2, TSHZ1, SNORA84, RAB35-AS1, SLC2A11, ITGA2B, ASB6, LINC01148, LAMTOR3, LINC02453, ENSG00000214347, HMGN5, ADH1B, MT-ND2, TRIM71, CR1L, BRPF3, KCNIP1, PPM1N, LINC02168, GABPB2, RPS12P7, CORO1C, FAM174C,
MMP23B, LOC124900476, PRKCG, ENSG00000234534, ENSG00000259353, LOC105378933, AL162713.1, CFH, GREB1, BMP1, CAT, MED8, RPS2P7, BEND6, ENSG00000215480, AC084871.1, BMP7, STARD3, GZMOP, ALDH1A1, RRAGA, PASK, RAB4B, PIP5KL1, DDX3X,
ENSG00000250684, ENSG00000271220, LINC01304, EMC2, AL161668.4, RNF157, AL590644.1, SENP2, OSR2, HECA, AL137220.1, ENSG00000224092, LOC105376805, EWSR1, RPL32P3, INO80C, ENSG00000224032, PDE1A, USP28, AL358393.1, GYPC, DAW1, AKTIP, RNASE8, RAB40B,
Z94721.1, ESRP1, AC018521.7, LIMCH1, STC1, TRAF3IP3, WDR31, TGFBR3, ENSG00000282870, PDCD11, ZIM2-AS1, LACC1, SPTBN2, RLN3, PTPRG, C11orf24, FAM228B, EPN3, C1orf122, F3, ENSG00000260342, AL445490.1, RNA5SP202, LYL1, CLSTN1,
ANKS1A, LOC101928782, NDUFA5, RPLP1, ENSG00000226425, CAPRIN1, ENSG00000271105, GCK, SEC22A, LINC02848, ACCSL, ENSG00000214867, ICOS, CDC25B, HMGN1P33, MAGI2-AS2, SCFD1, AP001172.2, ENSG00000213332, CLDN5, RANBP6, STAC2, TSPAN3, CUX2, RABGAP1L-DT,
RNA5SP532, GTF3AP2, MANCR, ENSG00000220666, ENSG00000249830, INO80, LRP5, SNORA77B, OFD1P6Y, AL049597.2, ENSG00000228411, NCR3LG1, TRMU, RNU2-10P, RNF14, SCAF11, ENSG00000236248, AC011445.1, LINC01709, OR2A12, SOX7-AS1, LINC01310, MAML3, NOP16, LINC02282,
RBP7, C8B, ENSG00000213126, SNORD116-28, ENSG00000251482, LOC124900637, LRRC59, AANAT, FBXL3, ENSG00000250666, LOC100422418, LOC107984574, ENSG00000249808, AC090236.2, GPI, ABCB4, CKAP4, MTHFR, UGT2B7, VAMP4, ENSG00000215154, ENSG00000228848, RFTN1P1, TCTA, CDRT15P3,
AC087235.2, DENND5B, APOO, PCOLCE-AS1, WDR46, TP53TG5, RNASEH2A, IP6K1, LOC101927793, ADAMTS13, FNDC10, PRELID3BP5, LPP-AS2, AC008494.3, LCN8, UPF3A, WFDC1, CEACAM19, TMEM102, RN7SL170P, AL360270.3, ENSG00000236643, C8orf74, ENSG00000256742, DGAT2,
TUBB1, SNHG20, SLCO2A1, AC108136.1, AC121338.2, MROH8, ENSG00000232515, ENSG00000265118, YY1, AC016717.2, CCDC87, ERMAP, RPSA, ENSG00000145075, TRANK1, GINS3, TOB2, POLR1B, LRRC7, MTAP, ENSG00000279996, FBXO42, SNCA, TMED5, AKAIN1,
TPRA1, TRIM13, PRICKLE1, KCNJ1, ENSG00000274819, MIR3122, CDH7, F2RL3, ENSG00000140650, ENSG00000248717, RPL29, GOSR1, OR6C70, DNAJB6P5, NFKBIA, RN7SL845P, ENSG00000230457, SLC39A4, FCRL5, TNC, NAA20, PPP1R12A-AS1, MIR4679-2, IFTAP, SNORA49,
NDRG2, TIGD3, RNVU1-21, LOC124904769, SRBD1, MIR4795, AL683813.1, OGFR, MIR892C, SLC7A8, AP001922.6, GAP43, ZNF155, LINC02201, RRAGD, MICOS10-DT, RNF121, PIGO-AS1, INTS4, NPHP3-ACAD11, SFXN4, IRF2-DT, LPCAT3, RNY3, ENSG00000229590,
SCAMP3, RPL31P29, UBAC2, ENSG00000227014, ENSG00000278026, SMAD1, CACTIN-AS1, RN7SKP281, RPL21P45, MT3, TMEM187, ENSG00000239985, AC011337.1, RN7SKP99, LOC124900452, ZDHHC2, RTN4RL1, ENSG00000204894, STARD13-AS, RASL12, TWF1, IFIT3, FIZ1, MT-TL1, PRDM16,
LMNTD1, ENSG00000255679, INTU, POLD4, NTRK1, ENSG00000235554, ADGRG3, SPPL3, ENSG00000279824, OSTF1, TSC22D4, NDUFAF7, RN7SKP226, ENSG00000213763, NSDHL, RCHY1, DNM1, TMCO6, LOC107987282, ENSG00000177822, TRBV7-4, AASS, AL132712.2, CNTLN, ZNF19,
MEIS2, TAF11, PPP1R3B, PLPP6, BCL6B, PAK1, LINC01629, MLST8, CCZ1P1, CACNA1B-AS2, ELK4, PMCH, CDADC1, ENSG00000232750, KLHDC8A, PRPSAP2, ENSG00000224167, BX324167.2, AC135178.4, ENSG00000167807, RNA5SP535, LOC105371789, ADCY2, LYRM4, ENSG00000267599,
ATF2, PTPMT1, SPINK5, PCED1B, AL138916.1, LINC00472, ZNF419, PRSS53, ENSG00000270332, AL513523.3, TRPV2, MIR4747, MRPS18A, NAT1, CAVIN2, GAMT, LGR6, ENSG00000280221, ENSG00000255444, H2AC6, HOOK1, ENSG00000235549, CCNP, SUGCT, RNU4-66P,
ZIC2, PCDH8, ZNF121, AMDHD2, INO80B, CTNNA3, MIR6819, VPS51P14, ARFGEF3, ZNF354B, ZNF292, ENSG00000235079, SHC1, ENSG00000228043, ART2BP, AC127024.2, MYO3A, ERAP1, TRAPPC13, ADK, CEBPB, LINC01956, ENSG00000257512, AL132642.1, H2BC20P,
H3-3A, KBTBD4, LRMDA, IRX5, ENSG00000279259, SSBP2, SATB2-AS1, CRX, CYB5R4, BYSL, IFT122, ADGRE1, ENSG00000271880, ENSG00000235214, XPO4, MS4A7, POLE, SHB, GTF3C3, ENSG00000236445, ENSG00000281641, SNURF, TMEM229A, RBMS3, MFSD2B,
ENSG00000230671, MIR4729, ENSG00000197912, AC090340.1, RNU4-2, KIRREL3, SLC1A5, VEPH1, LIPT2, CIRSR, CCL15, ALOX5, MYLIP, PHLDB1, TTC12, FBXO17, SYT9-AS1, THEM6, PBX1, ADCY1, H3C5P, ENSG00000226386, POM121, AL135923.1, AL157400.3,
GPR12, AC104662.2, CYB561, CD163L1, LOC102724624, MIR96, CNPY1, TRIM14, RPUSD2, BCAR1, G2E3-AS1, AMOTL1, ENSG00000257094, FOXJ2, HNRNPA3, DEGS1, LRRC37A5P, RPL35A, IGF1, IGHV2-26, LOC100420532, PIGF, SNORD22, DCP1A, ENSG00000259475,
KIF19, ARHGEF37, CAV2-DT, CSNK2A2IP, MIR181C, ANKRD23, ENSG00000214145, CCDC175, MYEOV, HIST2H2AA3, TUT1, AL592431.1, LOC100505942, KLHL9, TECTB, HMHB1, TMA7B, VSX1, PRCPP1, HDGFL2, ENSG00000255595, ITGB1, ANKRD13C-DT, MGAT3, AC084819.1,
ACTN3, ARAP2, MTOR, NXPH2, STON1, CCDC154, AC005609.2, MTND6P32, AC093904.4, ZUP1, ENSG00000251159, IMMP2L, GALNTL6, ILRUN, SLC37A1, KIAA0232, ELOVL4, LOC105371773, AC090572.3, SEPTIN1, DIP2C-AS1, GRIK5, ENSG00000258655, CAPN8, LINC03143,
ATG3, ZNF585A, RPL9P24, PTTG1IP2, VPS39, KCTD3, MAP7D2, ATP4A, PCDH18, ENSG00000280138, AC108002.1, EBF3, SMARCA5, PARAIL, SKA3, LINC01293, LINC02615, ENSG00000219507, THBS4, RASSF3-AS1, AC135371.1, LINC02552, SLC35B3, RPL7AP83, AC013727.1,
DIRC3, LHFPL3-AS1, PEBP1, USP47, SUMF2, PPP1R35-AS1, ENSG00000240412, CLPTM1, SCAANT1, ODF2, MKLN1-AS, RSF1, AC091965.1, NOC2LP1, ENSG00000270008, KRTAP10-6, ENSG00000219392, OMA1, C16orf46, NKILA, TM4SF1-AS1, HP1BP3, MIR873, NOD2, RAB1B,
TPD52, INSRR, RNU6ATAC36P, DGUOK, MRPS24, CCNF, DHX16, CSPG5, WDR7, EVC2, AK1, MIR4422, ST6GAL2, DR1, E2F3, CD9, CLK1, RPGRIP1L, ERICH5, PIERCE2, ENSG00000232855, MIER1, YWHAB, SEMA3F, HLA-DMA,
TDRD7, LOC124901409, TTC24, MECR, TMF1, IARS1, CALU, POU5F1, SNRPA, DHCR7, DENR, ELP3, ADAMTS10, EPIST, MSL3P1, ARAP1, LOC112268198, FLT3, LINC03020, AOPEP, AP001107.6, ENSG00000265690, SAMTOR, CALCB, GTF2IRD1P1,
BAIAP2L1, ENSG00000261514, ENSG00000278922, ENSG00000256167, SLC25A45, HOXB9, IGSF8, ZNF25-DT, ENSG00000282527, C1orf198, RASSF9, WRNIP1, ENSG00000250716, EDC3, DSCAML1, PROX1-AS1, NRBF2, ODAD1, RNU6-1029P, LINC01134, RPL17P27, ENSG00000269896, ZFR, CAPN15, CDK14,
ARAP3, SSPN, GALNT7-DT, KLHL26, ZNF213, IL4I1, MYCT1, ZCCHC10, ZSCAN16, TNNT2, CD274, TRPM8, ZFAND5, UCKL1, HMCES, XCR1, ENSG00000270558, AC084116.1, DEMA1, BMPER, C11orf65, TIMP2, SNORA14B, SRPK2, NAA80,
SPC25, N4BP2L1, DNAJC14, U62631.1, AC108134.2, SLC37A4, POLR2D, MAN1A2, MSN, ZBTB4, SMC4, BRMS1L, APEX1, ENSG00000182814, CCDC88B, PRKD3, LOC105369885, AC034245.1, SLC24A1, EIF2AK1, RN7SKP97, BIVM, ENSG00000254791, PVALB, PRR19,
TRAPPC5, ENSG00000223910, DDX46, AL122035.2, KCNH3, LRP11, GPR141, ENSG00000232489, ENSG00000240050, SLC45A2, ENSG00000271581, AL136361.1, IHH, STK32A, ENSG00000112541, IGFLR1, ENSG00000268744, ENSG00000237301, FGG, AC092745.1, PTPRD, NAGPA, BLOC1S4, RPL35AP, ENSG00000235494,
GPR176, NRBP1, CLDN4, NCBP1, CBX2, IQGAP2, NLE1, DNAJA1, AL392046.1, TTC27, AC099329.1, INAFM1, PDLIM3, AZGP1, SLC39A13, AC012150.2, RNU6-525P, LINC02565, NDUFA11, NFATC2IP-AS1, AL160006.1, NR1D2, PPIC, DYNC2I2, RRP9,
SHF, MT-ND1, PTENP1-AS, RND1, UBE2N, ENSG00000259208, AL356859.1, SLC19A2, MUL1, TMX2, ISOC1, CNPPD1, ZNF475, AC087623.2, FAM120B, HIPK1, SOCS5, SORL1, DPP10, NDUFA13, NUPR1, CD27-AS1, NIPAL3, ATOH1, POU2F3,
ENSG00000224614, AC013565.3, LINC02506, ENSG00000198211, HPS4, ENSG00000259531, KCTD17, KCNQ1-AS1, AC020612.3, H4C12, PGAM1, AC091819.2, TBL2, ENSG00000254733, STOX1, SH2D5, FAF2P1, CPSF6, DHX36, FOSL2-AS1, ITGB1BP2, LYSMD2, LOC100507250, ENSG00000272384, CFAP57,
RNA5SP146, ENSG00000118976, GALM, ZNHIT6, ANKMY2, ENSG00000227925, ERLN, MIR4500HG, PRR4, ENSG00000266905, ANXA2R-AS1, ENSG00000253997, ENSG00000225118, SETD6, PADI4, AC103702.1, BCL9L, RP2, ABI3BP, ENSG00000249085, ATP2A1-AS1, OSBPL1A, AC015987.1, RNU6-163P, NLGN2,
ITM2C, PACRG, MTUS1, ENSG00000265818, ENSG00000261793, BBS10, ENSG00000224666, HSPA13, TTC32, ENSG00000224555, ABHD13, AC117473.1, ZFP30, IRAK3, AC022154.1, MAD2L1, KIF18A, TJP1, SP5, ZNF519, DDX3Y, EMC6, ENSG00000235787, LOC124900246, EEF1A1,
RGP1, ENSG00000233766, LOC105372430, ENSG00000259685, NAALADL1, RNASEK, ENSG00000215221, ENSG00000230530, ENSG00000235617, RNU1-67P, UBL3, ZEB1-AS1, PRICKLE2-AS3, MIR519C, ELAVL3, IGHJ5, EPB42, COMT, MC5R, CKS2, LOC105375977, ABAT, ENSG00000261635, PAPOLG, TNIP3,
NECAB3, SLC25A46, ENSG00000261884, LOC100129135, C19orf81, PTPRO, AL359458.1, S100A10, MTND3P16, ENSG00000234685, ENSG00000213830, ZNF740, ENSG00000227706, AL139286.2, TNIP2, OPN3, NCOA5, NAGLU, SNHG16, RASAL1, MTSS2, RNU7-1, CD52, SMIM10, MIR376A1,
AL161782.1, CISTR, ENSG00000261084, RN7SKP164, OSER1-DT, GCC2, PRKCH-AS1, PML, MTCO1P12, ENSG00000267101, RBBP5, RNU7-111P, RGPD8, DPYD, SSPOP, RAX2, PCDH10, AL160286.2, FTL, SLFN11, CENPP, LOC100132659, TCP10L3, LRR1, TCFL5,
SNORD116-11, OCEL1, CARD8-AS1, YME1L1, DUSP15, EMB, ENSG00000279956, KRABD1, AC027682.6, ENSG00000253105, RNU6-1336P, ENSG00000255326, ENSG00000231585, IL13, CSGALNACT2-DT, ATG101, SEMA6D, TMEM190, ENSG00000257668, RNU6-960P, AKAP8L, COX7A2L, LOC100310782, CDC123, DDX41,
SYNJ2, ENSG00000235108, SP140L, ENSG00000258142, AL354707.1, ENSG00000279024, LOC124900431, CPSF4, RIT1, ENSG00000277142, AL034374.1, BOLA2P2, MRPS14, SLC38A7, AC072039.2, GJB6, BCAN-AS2, MLANA, IFNAR2-IL10RB, ZNF763, ENSG00000269590, USP16, SCFD2, AC114501.3, ENSG00000251529
